COLO-668
Homo sapiens, Harmonizome dataset Sanger Dependency Map Cancer Cell Line Proteomics

cell line derived from Small Cell Lung Carcinoma Metastasis (Cell Model Passports, SIDM00143)

Link: https://cellmodelpassports.sanger.ac.uk/passports/SIDM00143
Set type: cell line
Association: gene-cell line associations by differential expression of genes across cell lines
Measurement: protein expression by mass spectrometry

Higher abundance (99):
- ENOPH1 (enolase-phosphatase 1)
- CDYL (chromodomain Y like)
- MTFR1L (mitochondrial fission regulator 1 like)
- NECTIN3 (nectin cell adhesion molecule 3)
- KCTD12 (potassium channel tetramerization domain containing 12)
- COQ7 (coenzyme Q7, hydroxylase)
- AKR7A2 (aldo-keto reductase family 7 member A2)
- RDH11 (retinol dehydrogenase 11)
- SCARB2 (scavenger receptor class B member 2)
- NSF (N-ethylmaleimide sensitive factor, vesicle fusing ATPase)
- QPCT (glutaminyl-peptide cyclotransferase)
- TRIT1 (tRNA isopentenyltransferase 1)
- SMIM20 (small integral membrane protein 20)
- UGT8 (UDP glycosyltransferase 8)
- DENND2A (DENN domain containing 2A)
- AACS (acetoacetyl-CoA synthetase)
- SCP2 (sterol carrier protein 2)
- ATG4B (autophagy related 4B cysteine peptidase)
- COQ5 (coenzyme Q5, methyltransferase)
- PDXDC1 (pyridoxal dependent decarboxylase domain containing 1)
- ACADM (acyl-CoA dehydrogenase medium chain)
- HS2ST1 (heparan sulfate 2-O-sulfotransferase 1)
- SNIP1 (Smad nuclear interacting protein 1)
- ACYP1 (acylphosphatase 1)
- TFIP11 (tuftelin interacting protein 11)
- SAFB (scaffold attachment factor B)
- HMGN2 (high mobility group nucleosomal binding domain 2)
- TRIQK (triple QxxK/R motif containing)
- DNAJC11 (DnaJ heat shock protein family (Hsp40) member C11)
- SLC6A3 (solute carrier family 6 member 3)
- HADH (hydroxyacyl-CoA dehydrogenase)
- PPCS (phosphopantothenoylcysteine synthetase)
- HSD17B7 (hydroxysteroid 17-beta dehydrogenase 7)
- LRBA (LPS responsive beige-like anchor protein)
- TMED5 (transmembrane p24 trafficking protein 5)
- PEF1 (penta-EF-hand domain containing 1)
- AGA (aspartylglucosaminidase)
- RPS6KA3 (ribosomal protein S6 kinase A3)
- GLUL (glutamate-ammonia ligase)
- RAB33B (RAB33B, member RAS oncogene family)
- ATAD3A (ATPase family AAA domain containing 3A)
- CELF2 (CUGBP Elav-like family member 2)
- OXCT1 (3-oxoacid CoA-transferase 1)
- GMDS (GDP-mannose 4,6-dehydratase)
- UBXN4 (UBX domain protein 4)
- PDSS2 (decaprenyl diphosphate synthase subunit 2)
- HMGCL (3-hydroxy-3-methylglutaryl-CoA lyase)
- ZMPSTE24 (zinc metallopeptidase STE24)
- RHOT2 (ras homolog family member T2)
- BRI3BP (BRI3 binding protein)
- HMGCS1 (3-hydroxy-3-methylglutaryl-CoA synthase 1)
- CORO7 (coronin 7)
- HNRNPA2B1 (heterogeneous nuclear ribonucleoprotein A2/B1)
- DDAH1 (dimethylarginine dimethylaminohydrolase 1)
- CMIP (c-Maf inducing protein)
- FIP1L1 (factor interacting with PAPOLA and CPSF1)
- COQ9 (coenzyme Q9)
- NNT (nicotinamide nucleotide transhydrogenase)
- TXNDC12 (thioredoxin domain containing 12)
- GOLM1 (golgi membrane protein 1)
- SUPT16H (SPT16 homolog, facilitates chromatin remodeling subunit)
- MGST2 (microsomal glutathione S-transferase 2)
- LMTK2 (lemur tail kinase 2)
- DDC (dopa decarboxylase)
- XXYLT1 (xyloside xylosyltransferase 1)
- GATB (glutamyl-tRNA amidotransferase subunit B)
- THRAP3 (thyroid hormone receptor associated protein 3)
- CENPC (centromere protein C)
- PEX14 (peroxisomal biogenesis factor 14)
- SCIN (scinderin)
- TMX4 (thioredoxin related transmembrane protein 4)
- CPT2 (carnitine palmitoyltransferase 2)
- NUDT21 (nudix hydrolase 21)
- OSBP2 (oxysterol binding protein 2)
- KHDRBS1 (KH RNA binding domain containing, signal transduction associated 1)
- RDH14 (retinol dehydrogenase 14)
- ARHGEF10L (Rho guanine nucleotide exchange factor 10 like)
- RPAP1 (RNA polymerase II associated protein 1)
- TRIP13 (thyroid hormone receptor interactor 13)
- RIPK1 (receptor interacting serine/threonine kinase 1)
- DNAJC10 (DnaJ heat shock protein family (Hsp40) member C10)
- RAB3B (RAB3B, member RAS oncogene family)
- OSBP (oxysterol binding protein)
- RTN3 (reticulon 3)
- ALG5 (ALG5 dolichyl-phosphate beta-glucosyltransferase)
- AP1B1 (adaptor related protein complex 1 subunit beta 1)
- CCDC59 (coiled-coil domain containing 59)
- SFT2D3 (SFT2 domain containing 3)
- HNRNPR (heterogeneous nuclear ribonucleoprotein R)
- COG2 (component of oligomeric golgi complex 2)
- BDH2 (3-hydroxybutyrate dehydrogenase 2)
- GLYR1 (glyoxylate reductase 1 homolog)
- LYPLA2 (lysophospholipase 2)
- CAMK2D (calcium/calmodulin dependent protein kinase II delta)
- TRIM72 (tripartite motif containing 72)
- PRDX4 (peroxiredoxin 4)
- CISD2 (CDGSH iron sulfur domain 2)
- HSDL1 (hydroxysteroid dehydrogenase like 1)
- CHGA (chromogranin A)

Lower abundance (99):
METTL1, SFSWAP, CIROZ, USF2, ZNHIT2, PLOD2, ITPR2, ARB2A, KIF3A, ACOT9, SYNE1, DDX54, OSBPL11, MEX3A, GPX1, SERPINH1, SMARCA1, MAOB, FAM114A2, NR2C2AP, URB1, CTTNBP2NL, PRR11, KEAP1, FXR1,
ALPG, SP100, SLC25A19, HOOK3, PHAX, ITM2C, PALLD, PPM1E, MAT2B, APLP2, MGMT, POLG2, RMDN1, AP2A1, UROS, C19orf25, TCAF1, BASP1, MIB1, NTM, CPNE2, IFI30, MYH9, MGARP, SLC39A14,
ANTXR2, TMEM63A, RPF1, TCOF1, TAX1BP3, SNORA49, TAF8, C11orf98, GTF2E1, UBXN7, GEMIN6, PHRF1, KANK4, ERGIC2, CCNA2, OVCA2, WDR74, ARRB2, YIPF5, CHCHD4, TPM4, LENG9, NFKBIE, PPM1F, FHL2,
SEZ6L, FKBP10, RAD51AP1, PRX, TAB2, PEPD, BNIP1, TLK2, CD44, ITGA3, HCLS1, RMI1, IKBKG, DDX20, AVEN, WDR91, NOP53, MYL6, TJP3, PRDM15, PLIN3, ANXA2, RHOC, ZNF385A
